Organism: Danio rerio
Source: Gene Ontology annotations
Aspect: biological process
Evidence codes: ISS sequence or structural similarity

Genes annotated directly (2):
- scoca (short coiled-coil protein a): involved in, ISS
- scocb (short coiled-coil protein b): involved in, ISS

GO term: regulation of protein complex stability
Any process that affects the structure and integrity of a protein complex by altering the likelihood of its assembly or disassembly.
Identifier: GO:0061635
Parent terms: is a regulation of biological quality
